Trim72
Mus musculus, miEAA, miRTarBase mature

microRNAs (2):
mmu-miR-3110-5p, mmu-miR-3084-3p
